Mi-2
Drosophila melanogaster, ChIP-Atlas target genes

Method: ChIP-seq peaks within 1 kb of the transcription start site, averaged over public experiments; at most 1,000 genes are listed

Genes ranked by mean peak score (1000):
ORY, CG1142, Mnr, bnl, speck, CAP, trol, Obp18a, Tpst, CG46311, Pits, spz, Cipc, Top1, kuz, B4, CG6106, Gmap, Galphai, Atpalpha, CG42340, CG3918, CG43736, CG4496, Svil,
CG31522, CG14434, Eip63E, CG8306, Indy, apt, Exn, Vha68-2, mam, kek5, px, Tob, vig, alpha-Man-Ia, pdm3, CG1354, Eip78C, chk, CG45092, Pde11, CG7029, REPTOR, CG7720, Srp54k, Gen,
Pp2B-14D, sdt, CG2003, hppy, pnt, CG4822, wake, CG9932, alpha-Est1, Cbl, Vha55, Snx3, Tlk, Gdap2, Akt, Mhcl, InR, CG1090, RpL7, Ripalpha, jing, RpL22, Mob2, Dpit47, Adf1,
IntS6, Rtel1, NetA, CG13375, RpS28a, Mgat2, Axn, Elp6, Dic1, Esyt2, Cftr, CG8155, Arf6, ftz-f1, mRpS14, Naa15-16, CG32533, Nedd4, Zdhhc8, BCL7-like, Fmo-2, pico, mtgo, betaCOP, Itpr,
Ptpmeg2, Df31, BTBD9, Atg8a, Spt20, CG6891, CG6785, CG6770, CG9331, CG7737, Nost, psq, CG1628, bol, RhoGAP18B, CCKLR-17D3, tacc, ex, chas, Fmr1, cnc, Moe, Nup205, Hph, CG33791,
CG18170, CG12104, rgn, GC, CG31038, CG13928, AGO2, PAN3, Hers, dlp, RecQ5, CG10962, wda, Pex11c, mbt, Pgant9, sesB, raskol, CheB38c, Snx27, TP53INP, eIF4H1, CG34015, kek1, ast,
S, E2f1, RpL23A, pyd, mlt, brk, tou, CG17574, His4:CG33909, His4:CG33905, His4:CG33903, His4:CG33901, His4:CG33889, His4:CG33887, His4:CG33885, His4:CG33883, His4:CG31611, rho, sty, Cbs, Golgin97, Rpp20, COX6B, CG33932, CG18809, RpS20,
CG17271, caps, N, Act5C, SCaMC, CG32547, bbg, 14-3-3zeta, unc-5, spirit, CG12065, shn, cib, spri, Rala, kibra, mfr, Tsp66E, CG7255, yuri, Sfxn1-3, CG7149, foxo, CG10348, ckn,
rut, CG2162, Lrch, CLIP-190, Mef2, Arp2, CG12290, Sdb, Cph, CG46412, CG33267, RapGAP1, CG6006, CG32486, CG31729, CG15211, CG4928, meso18E, HDAC6, CG9114, Pvf1, CG3036, CG8468, zfh1, ssp3,
CG18135, wcy, milt, egl, CG13560, Tsp42Ea, CG30159, CG1146, CG42324, His2B:CG33904, His2B:CG33898, His2B:CG33896, His2B:CG33894, His2B:CG33892, His2B:CG33890, His2B:CG33868, bun, CG30486, Cyp4e2, Tet, CG4733, PhKgamma, Ald1, CG11362, Vps33B,
Fur1, Mec2, betaTub60D, fru, Rab35, SCAP, CG17544, Spn, gce, CG42331, CG5004, Myd88, smash, sba, CG31141, CG13856, mgl, LpR2, His2A:CG33865, His2A:CG33862, His2A:CG33850, His2A:CG33847, His2A:CG33844, His2A:CG33841, His2A:CG33838,
His2A:CG33835, His2A:CG33832, Mpcp2, CG43246, Tm1, ttk, eas, srp, moody, mub, GstT4, His3:CG33866, His3:CG33863, His3:CG33860, His3:CG33857, His3:CG33854, His3:CG33851, His3:CG33848, His3:CG33845, His3:CG33842, His3:CG33839, His3:CG33836, His3:CG33833, His3:CG33815, His3:CG33812,
His3:CG33809, His3:CG33806, His3:CG33803, His3:CG31613, tsh, tapas, Su(z)2, CrebB, Cyp6v1, Ubr1, RpL41, NaCP60E, aux, CG31516, His2A:CG33808, Tsp96F, SppL, His2B:CG33908, His2B:CG33906, His2B:CG33900, His2B:CG33888, His2B:CG33886, His2B:CG33884, His2B:CG33880, His2B:CG33878,
His2B:CG33870, His2B:CG33910, His2B:CG33902, sdk, CG6424, CG46315, AdamTS-A, CG3610, Imp, CG31223, Adss, PAN2, AIMP1, Socs36E, CG14657, Wdr62, Atf3, sug, zf30C, smg, CG5087, eg, kay, MFS10, CG4949,
CG46306, CG13004, CG11050, twz, LysS, Aps, His3:CG33830, His3:CG33827, His3:CG33824, His3:CG33821, His3:CG33818, cv-2, Pfrx, SPoCk, chn, f, lin-52, CG15771, CenG1A, CG43341, nanos, CG11779, HisT, Inx2, E(spl)m3-HLH,
Hexo2, CG7920, Snoo, grh, CG9281, CG15601, CG17746, CG15909, PRL-1, CG14629, zld, DPCoAC, CG5180, Nuak, lbk, CG10731, dnc, CG9674, out, CG3847, lola, NFAT, sd, drongo, Nplp2,
su(w[a]), Pdp1, CG8173, Oatp74D, CG6333, Gs2, Cdep, COX7AL2, Bcat, blow, IP3K1, Mes2, Gug, CG6983, CG8034, ec, CG42788, sick, CG8547, Rubicon, Hr3, CG46321, wit, CG5455, CG43074,
CG13606, Sema1b, CG34347, CG32267, CG14971, Tep4, Ppcs, atl, Cerk, Rtca, CG4199, Gbeta13F, Polr1D, Fas1, Tango5, CG9416, Pxn, crol, ush, aru, Sirt2, CG4360, CG6163, HmgZ, Dyrk2,
Mmp1, Rrp45, CG4768, EcR, p38b, crc, CG9008, btd, CG12768, CG34310, Mondo, Sxl, fal, Pak, CG31145, Lmpt, mtd, Irk1, CG11686, Ace, rdgB, CG9003, Socs16D, elav, CG31122,
CG10864, sgg, P5cr-2, CG5823, Spn27A, Nf-YB, CG10462, CG10011, dock, CG3862, dome, Ubqn, sgl, c12.2, c12.1, Wsck, Jheh1, rdx, Drat, Uba1, ced-6, Sf3a1, Irc, Cyt-c-p, mRpL53,
CG33155, AGO1, wnd, osa, Jasper, CG15528, CG11883, CG17681, Rsbp15, CG4860, CG2924, MESR6, hang, AnxB11, shot, nero, CG1910, Fhos, CG33080, CG31337, Sin3A, puc, cbt, CG11788, CG10444,
Trc8, jigr1, CG7326, Dora, CG45218, Cyfip, Fkbp39, CG5953, pdgy, cindr, gukh, Rab2, Mob4, Ptp10D, CG4297, RpS19b, CG5854, cpo, Rgl, Zw, ebd1, CG2059, CG1677, Sema5c, loco,
pyr, His2B:CG33882, tara, CtBP, CG4914, Ubc6, Dd, CG46309, CG1486, Nt5b, CycA, CHES-1-like, CG33144, Hil, CG9945, pnut, ben, CG6154, csw, Naa20A, MKP-4, stx, ras, scrib, C3G,
Fkbp14, CG8036, aop, CG8230, osp, Reg-5, pk, CG12828, baz, Dif, CG12163, CG32813, CG13204, Shmt, RhoU, Naxe, CG3726, CG15784, CtsL1, CG6847, Idgf2, CG5888, CG3358, CG13917, CG15629,
CG6966, yps, CG31431, CG31174, raw, Galphao, CG12895, His2B:CG33876, His2B:CG33874, His2B:CG33872, GstD1, Lk6, Vti1b, Vha100-2, CG32264, Abl, eIF2Bepsilon, Ocrl, ZnT63C, NK7.1, mamo, ctrip, Eglp4, Ids, RhoGAP16F,
CG7694, qm, Srp19, Trf2, CanA-14F, CG13014, CG10098, Alh, KrT95D, Rab10, Ctps, CG45071, CG17068, CG15365, ps, CG2519, bru3, TER94, cv, Eip75B, CG46310, pigs, SmD3, Oda, prage,
Chd64, tws, trbd, dmt, Ypel, Gdh, grn, M7BP, CG5541, CG3719, Tsp42Ef, peg, cnn, e(y)3, Rcd-1, Sobp, L2HGDH, CG3168, CG10431, LRR, HPS4, CG31259, Caf1-180, Meltrin, CG15019,
Amph, fray, Rtnl1, Smox, Rbfox1, TAF1B, Mct1, Invadolysin, CG14053, Gga, Fie, FER, Cul5, Bicra, CG9743, CDase, p, Keap1, 18w, fl(2)d, CG13339, CG12643, stwl, dco, CG3919,
norpA, Tsp42Ee, Tsp42Ed, Lim1, CG3788, RhoGAP93B, CG2811, Usp7, Dscam1, CG9921, mRpS6, Cip4, CG10433, gro, ct, CG2865, Ets21C, LysX, Aplip1, cg, nrv1, CG30015, Sesn, CG46429, alpha-Est9,
Capr, ZnT41F, RpL11, PolrMT, CG14339, Ugt316A1, Sfxn2, su(sable), Flo2, CG32590, E(spl)mbeta-HLH, Toll-7, Set2, Nadk2, CG1998, Spec2, RpL13A, Dph4, eIF2A, CG42561, MtnE, MtnD, CkIalpha, Ip6k, wuho,
Top3beta, CG42806, Pgk, bab2, Fas3, mld, Hsp70Ba, Gyc76C, CG42637, CG13124, Rm62, Pld, inc, TRAM, wun, Lac, CG13970, CG9896, CG10365, Adar, par-1, imd, Dp1, CG14795, brat,
fs(1)h, RasGAP1, ebd2, CG32369, CG10600, CG7991, Trp1, rols, Cdc14, chrb, Tmf, CG14435, Pat1, sut1, slv, Ctns, tth, Tango2, phu, ck, CG16779, fz4, Sfp26Ad, Gpdh1, wapl,
ap, ana, l(1)G0196, Adgf-A2, Adgf-A, CG14442, LRP1, CG3408, CG14757, Dsp1, Pect, CG16972, CG31523, CG14085, Aldh7A1, regucalcin, Su(var)2-HP2, Sec61beta, Pglym78, Doa, CG11882, Not1, Nt5c, CG43389, Bacc,
CG5290, sax, Nop17l, Psc, nsl1, Acyp2, Sar1, Nadk1a, kra, SecS, CG6959, Ufd1, NaPi-III, Camta, CG1092, DIP-epsilon, CG13982, CHKov1, CG8568, mib1, Hr38, srl, Cyp1, wech, Rpn8,
l(1)G0320, RpS28b, l(2)34Fd, Rab14, CG9436, Hnf4, ro, T48, nclb, CG30016, eRF3, nebu, ich, bel, mip40, cic, Tab2, pum, Idgf6, for, PRAS40, Gnmt, Ankle2, fus, Pax,
MEP-1, dl, Spt, Hr39, CG8243, CG31626, CG15822, alpha-Est8, Ste12DOR, coro, Fer2LCH, Fer1HCH, dac, Cpr56F, Men, CG14857, kermit, Fsn, Dp, esc, dsx, omd, Idh3a, CoRest, Frl,
CG13484, egh, lolal, rtv, Lrr47, Fatp1, Dlic, daw, red, mRpS16, Strica, udd, Cul4, Mettl3, rdgA, Ptip, CG9175, trx, Pepck1, CG45087, Rho1, CG8414, CG7530, Ugt37D1, CG30122,
CG6023, Orp8, Syx1A, dod, Tpr2, CG1544, aos, scyl, dve, Pdrg1, Pal1, eRF1, Dyro, flfl, AGBE, Gli, cyst, Ndf, olf186-M, Pcyt1, Men-b, CG6051, LanA, CG9171, CG14968,
xit, Nf-YC, aus, cher, Lpin, CG3626, cu, car, Grip84, ATPCL, CG33170, CG33169, Ser, Glo1, CG17570, Larp4B, CG7231, emp, CG3829, EDTP, CG32195, Sik3, sni, Trxr1, SC35,
Akap200, CG32313, pxb, Cln7, hpo, CG15120, RpL30, LanB1, CG46385, CG2765, Smurf, CG30105, GstE12, CASK, MRP, Atx2, RpL37-1, Tsp86D, SelR, plx, Rab23, CdGAPr, CG10466, ari-2
